AVPR1B (Homo sapiens): relations recorded in curated interaction databases

AVPR1B interacts with ABCC10 (BioGRID) [PMID 33961781]; ABCD4 (BioGRID) [PMID 33961781]; ADCY9 (BioGRID) [PMID 33961781]; AVP (HPRD) [PMID 7929452]; BMPR1A (BioGRID) [PMID 33961781]; C2CD5 (BioGRID) [PMID 33961781]; EPHA7 (BioGRID) [PMID 33961781]; EPHB4 (BioGRID) [PMID 33961781]; FGFR1 (BioGRID) [PMID 33961781]; FIBP (BioGRID) [PMID 33961781]; FMN2 (BioGRID) [PMID 33961781]; GRK5 (HPRD) [PMID 10858434]; KLRG2 (BioGRID) [PMID 33961781]; LGR4 (BioGRID) [PMID 33961781]; MINK1 (BioGRID) [PMID 33961781]; NDFIP1 (BioGRID) [PMID 33961781]; OSBPL8 (BioGRID) [PMID 33961781]; PIK3CA (BioGRID) [PMID 33961781]; PIK3CB (BioGRID) [PMID 33961781]; PIK3R2 (BioGRID) [PMID 33961781]; PIK3R3 (BioGRID) [PMID 33961781]; PKN3 (BioGRID) [PMID 33961781]; PLEKHB1 (BioGRID) [PMID 33961781]; PLEKHH3 (BioGRID) [PMID 33961781]; PRKCA (BioGRID) [PMID 10858434].
AVPR1B interacts with PTPRD (BioGRID) [PMID 33961781]; SLC35F5 (BioGRID) [PMID 33961781]; SNX14 (BioGRID) [PMID 33961781]; TMED8 (BioGRID) [PMID 33961781]; TMEM94 (BioGRID) [PMID 33961781].